KEGG_ARACHIDONIC_ACID_METABOLISM
Homo sapiens, MSigDB 2026.2.Hs, KEGG legacy pathways

Arachidonic acid metabolism

Exact source: hsa00590

Members (58):
- AKR1C3 (aldo-keto reductase family 1 member C3)
- ALOX12 (arachidonate 12-lipoxygenase, 12S type)
- ALOX12B (arachidonate 12-lipoxygenase, 12R type)
- ALOX15 (arachidonate 15-lipoxygenase)
- ALOX15B (arachidonate 15-lipoxygenase type B)
- ALOX5 (arachidonate 5-lipoxygenase)
- CBR1 (carbonyl reductase 1)
- CBR3 (carbonyl reductase 3)
- CYP2B6 (cytochrome P450 family 2 subfamily B member 6)
- CYP2C18 (cytochrome P450 family 2 subfamily C member 18)
- CYP2C19 (cytochrome P450 family 2 subfamily C member 19)
- CYP2C8 (cytochrome P450 family 2 subfamily C member 8)
- CYP2C9 (cytochrome P450 family 2 subfamily C member 9)
- CYP2E1 (cytochrome P450 family 2 subfamily E member 1)
- CYP2J2 (cytochrome P450 family 2 subfamily J member 2)
- CYP2U1 (cytochrome P450 family 2 subfamily U member 1)
- CYP4A11 (cytochrome P450 family 4 subfamily A member 11)
- CYP4A22 (cytochrome P450 family 4 subfamily A member 22)
- CYP4F2 (cytochrome P450 family 4 subfamily F member 2)
- CYP4F3 (cytochrome P450 family 4 subfamily F member 3)
- EPHX2 (epoxide hydrolase 2)
- GGT1 (gamma-glutamyltransferase 1)
- GGT5 (gamma-glutamyltransferase 5)
- GGT6 (gamma-glutamyltransferase 6)
- GGT7 (gamma-glutamyltransferase 7)
- GPX1 (glutathione peroxidase 1)
- GPX2 (glutathione peroxidase 2)
- GPX3 (glutathione peroxidase 3)
- GPX4 (glutathione peroxidase 4)
- GPX5 (glutathione peroxidase 5)
- GPX6 (glutathione peroxidase 6)
- GPX7 (glutathione peroxidase 7)
- HPGDS (hematopoietic prostaglandin D synthase)
- JMJD7-PLA2G4B (JMJD7-PLA2G4B readthrough)
- LTA4H (leukotriene A4 hydrolase)
- LTC4S (leukotriene C4 synthase)
- PLA2G10 (phospholipase A2 group X)
- PLA2G12A (phospholipase A2 group XIIA)
- PLA2G12B (phospholipase A2 group XIIB)
- PLA2G1B (phospholipase A2 group IB)
- PLA2G2A (phospholipase A2 group IIA)
- PLA2G2C (phospholipase A2 group IIC)
- PLA2G2D (phospholipase A2 group IID)
- PLA2G2E (phospholipase A2 group IIE)
- PLA2G2F (phospholipase A2 group IIF)
- PLA2G3 (phospholipase A2 group III)
- PLA2G4A (phospholipase A2 group IVA)
- PLA2G4B (phospholipase A2 group IVB)
- PLA2G4E (phospholipase A2 group IVE)
- PLA2G5 (phospholipase A2 group V)
- PLA2G6 (phospholipase A2 group VI)
- PTGDS (prostaglandin D2 synthase)
- PTGES (prostaglandin E synthase)
- PTGES2 (prostaglandin E synthase 2)
- PTGIS (prostaglandin I2 synthase)
- PTGS1 (prostaglandin-endoperoxide synthase 1)
- PTGS2 (prostaglandin-endoperoxide synthase 2)
- TBXAS1 (thromboxane A synthase 1)
